Organism: Homo sapiens
Source: UniBind robust binding sites (part 2 of 6)
Method: ChIP-seq peaks with a well-placed motif match, within 1000 bases of a transcription start site; from most of the collection's experiments

Genes with a site, most supported first, continued:
TBCA, ARSB, ZFYVE16, ENSG00000289317, SSBP2, ATG10, RASA1, LYSMD3, LUCAT1, ARRDC3-AS1, RFESD, CAST, ERAP1, LNPEP, GIN1, PPIP5K2, FBXL17, ENSG00000286503, PJA2, MAN2A1, SLC25A46, WDR36, AC008572.1, ENSG00000224032, SNORA13,
REEP5, YTHDC2, TNFAIP8, HSD17B4, CEP120, LMNB1, LMNB1-DT, RAPGEF6, FNIP1, ENSG00000273217, ENSG00000279584, SLC22A4, LINC02863, GDF9, UQCRQ, PPP2CA, MIR3661, ENSG00000270177, ENSG00000272772, SAR1B, SEC24A, PCBD2, ENSG00000279799, MACROH2A1, AC026691.1,
FAM13B, ENSG00000246323, CDC23, ENSG00000120709, CDC25C, ENSG00000280987, SPATA24, STING1, ENSG00000249689, UBE2D2, EIF4EBP3, APBB3, SLC35A4, MIR6831, TMCO6, IK, NDUFA2, MIR3655, TAF7, ENSG00000288095, RELL2, RNF14, ARHGAP26, LARS1, PCYOX1L,
ENSG00000253618, CSNK1A1, PPARGC1B, IRGM, TNIP1, ENSG00000289970, CCDC69, GM2A, SLC36A1, ATOX1, MFAP3, FAM114A2, LARP1, MRPL22, HAVCR2, CLINT1, RNF145, MAT2B, RARS1, UBTD2, ENSG00000288737, ATP6V0E1, SFXN1, LMAN2, PRR7,
ENSG00000246334, DBN1, FAM193B, ENSG00000272459, MAML1, MRNIP, MRNIP-DT, TBC1D9B, MAPK9, MAPK9-DT, MGAT1, ENSG00000280161, LINC01962, ENSG00000250222, AC008443.9, TRIM41, MIR4638, FOXC1, GMDS-DT, SERPINB1, MIR4645, PRP4K, AL138831.1, ECI2, ECI2-DT,
AL136309.4, SSR1, ENSG00000230570, TXNDC5, TMEM14B, TMEM14B-DT, ENSG00000272162, ERVFRD-1, NEDD9, GFOD1, SIRT5, ENSG00000285639, ENSG00000271888, DTNBP1, E2F3, TDP2, ACOT13, GMNN, TRIM38, LINC02980, H4C1, H4C3, H4C4, H4C5, H2AC10P,
H2BC10, ENSG00000290789, ENSG00000290055, LOC105374988, ZNF184, AL021918.5, AL021918.3, LINC01012, H2BC13, H2AC13, H3C10, H4C11, H2BC17, H2AC17, AL358933.1, ZSCAN16-AS1, ENSG00000176933, ZSCAN9, ZKSCAN4, ZSCAN26, ENSG00000276302, ZSCAN31, ENSG00000290051, LINC01623, TRIM27,
AL645939.5, ENSG00000227262, HLA-K, POLR1H, POLR1HASP, ENSG00000278773, TRIM31, TRIM40, AL662873.1, HLA-E, ATAT1, C6orf136, DHX16, MDC1, TUBB, FLOT1, ENSG00000272273, HCG20, HCG27, AL662844.4, HLA-C, ENSG00000288813, MICB, DDX39B, DDX39B-AS1,
NFKBIL1, ATP6V1G2, ATP6V1G2-DDX39B, AIF1, CSNK2B, GPANK1, ABHD16A, CLIC1, VARS1, ENSG00000289637, HSPA1B, ENSG00000289829, SNORD48, SNHG32, C2, SKIC2, NELFE, TAP2, ENSG00000250264, BRD2, RGL2, ENSG00000289100, TAPBP, KRT18P9, HMGA1,
SMIM29, SMIM29-AS1, NUDT3, RPS10, RPS10-NUDT3, ILRUN-AS1, ILRUN, BLTP3A, TAF11, FANCE, RPL10A, BRPF3, ENSG00000246982, PI16, PIM1, TBC1D22B, TMEM217, TMEM217B, CMTR1, ENSG00000204110, FOXP4-AS1, TFEB, USP49, UBR2, PEX6,
PPP2R5D, PPP2R5D-DT, CUL9, DNPH1, ZNF318, ENSG00000287055, XPO5, POLH, MAD2L1BP, VEGFA, AL136131.3, ENSG00000231881, SLC29A1, AARS2, CDC5L, MCM3, EFHC1, GSTA4, RN7SK, ELOVL5, GCLC, LMBRD1, FAM135A, MTO1, EEF1A1,
ENSG00000229862, COX7A2, IBTK, CYB5R4, SYNCRIP, ENSG00000271793, ZNF292, LOC124901355, PM20D2, PM20D2-AS1, PNISR, ENSG00000228506, CCNC, ASCC3, ENSG00000260000, ENSG00000284999, ATG5, RTN4IP1, QRSL1, SCML4, AFG1L, ENSG00000287044, SESN1, CEP57L1, CD164,
AL359711.2, SMPD2, PPIL6, MICAL1, WASF1, CDC40, SLC60A2, SLC60A2-DT, REV3L, TRAF3IP2-AS1, TUBE1, FAM229B, MROCKI, KPNA5, CEP85L, PKIB, HINT3, ECHDC1, ARHGAP18, AKAP7, LINC01013, SLC18B1, SNORD101, SGK1, Z84486.1,
AHI1, AHI1-DT, NHSL1, CCDC28A, CCDC28A-AS1, ENSG00000234147, VTA1, NMBR, PHACTR2, PLAGL1, EPM2A, AL023806.1, FBXO30, EPM2A-DT, RAB32, TAB2, KATNA1, PCMT1, RAET1K, DCPH1, RMND1, MTRF1L, TFB1M, ARID1B, LOC115308161,
AL355297.2, MIR4466, TMEM181, DYNLT1, AL627422.2, RSPH3, TAGAP-AS1, MRPL18, TCP1, IGF2R, RPS6KA2, LINC01558, AFDN, PHF10, FAM120B, PSMB1, TBP, LINC03014, LINC03015, BRAT1, TTYH3, GNA12, AC072054.1, AP5Z1, RBAK,
RBAK-RBAKDN, AC006483.2, ENSG00000235944, ENSG00000291099, USP42, DAGLB, KDELR2, ZNF12, MIOS, ENSG00000272894, RPA3, UMAD1, ENSG00000283549, COXFA4, AC007029.1, ARL4A, ANKMY2, BZW2, TSPAN13, LINC02889, SP4, ENSG00000290069, TOMM7, ENSG00000286703, SNHG26,
NUP42, ENSG00000289053, ZNRF2, MIR550A1, MIR550B1, NOD1, GGCT, ENSG00000196295, LSM5, AVL9, KBTBD2, ELMO1, STARD3NL, TRGV7, ENSG00000226212, TRG-AS1, ENSG00000188185, CDK13, ENSG00000259826, COA1, POLM, NUDCD3, OGDH, PURB, AC004854.2,
CCM2, FASTKD4, UPP1, VOPP1, NIPSNAP2, CHCHD2, ENSG00000239985, CCT6A3P, CRCP, RABGEF1P1, LOC100996437, RABGEF1, AC027644.3, SBDS, AUTS2, CT66, POM121, PMS2P7, STAG3L3, NSUN5, BAZ1B, CLDN4, ELN-AS1, LIMK1, RCC1L,
HIP1, POR, MIR4651, HSPB1, ZP3, LINC03009, GSAP, RSBN1L, ABCB4, ADAM22, SRI, CDK14, AC002456.1, ANKIB1, KRIT1, ENSG00000285953, ENSG00000289027, CDK6, CASD1, ENSG00000231170, SLC25A13, SDHAF3, ASNS, TECPR1, ATP5MF,
ATP5MF-PTCD1, ZNF394, LAMTOR4, ENSG00000288976, TRAPPC14, AGFG2, GIGYF1, POP7, SLC12A9, SLC12A9-AS1, SERPINE1, SH2B2, FBXL13, ARMC10, NAPEPLD, ENSG00000228393, RINT1, SYPL1, NAMPT, NAMPT-AS1, HBP1, CBLL1, CBLL1-AS1, IFRD1, MDFIC,
TES, POT1, ENSG00000224897, ZNF800, SND1, ENSG00000240790, ENSG00000289434, RBM28, RNU7-27P, ENSG00000242588, ATP6V1F, FLNC-AS1, IRF5, UBE2H, ENSG00000244036, ZC3HC1, TMEM209, SSMEM1, LINC-PINT, MKLN1, TMEM140, CYREN, AC083862.3, MTPN, LUC7L2,
FMC1, FMC1-LUC7L2, MRPS33, SSBP1, WEE2-AS1, EPHA1-AS1, ZNF786, ZNF212, ZNF862, REPIN1, ZNF775, LOC728743, RHEB, LINC01003, LMBR1, DNAJB6, LOC105375610, ENSG00000233038, ENSG00000225365, NCAPG2, PPP1R3B, ENSG00000248538, GATA4, LONRF1, PCM1,
INTS10, REEP4, BMP1, SORBS3, PDLIM2, TNFRSF10B-AS1, TNFRSF10B, CHMP7, DOCK5, MIR6876, KCTD9, CDCA2, PBK, ZNF395, EXTL3, EXTL3-AS1, INTS9, HMBOX1, DUSP4, GTF2E2, AC137579.1, ASH2L, STAR, PLPP5, TACC1,
PLEKHA2, GPAT4, ENSG00000253133, IKBKB, IKBKB-DT, THAP1, ENSG00000286837, AC064807.3, LYPLA1, MRPL15, YTHDF3, ENSG00000270673, PDE7A, ENSG00000272192, DNAJC5B, VCPIP1, C8orf44-SGK3, SGK3, ARFGEF1, ARFGEF1-DT, LY96, PEX2, ENSG00000288756, MRPS28, PAG1,
FABP5, IMPA1, SNX16, LINC02235, LRRCC1, CA13, ENSG00000258256, RMDN1, OSGIN2, DECR1, OTUD6B, OTUD6B-AS1, RAD54B, INTS8, NDUFAF6, CPQ, MTDH, AP002982.2, MATN2, NIPAL2, STK3, COX6C, AC105328.1, RNF19A, ENSG00000253666,
PABPC1, YWHAZ, ENSG00000253395, ENSG00000202360, KLF10, ENSG00000289653, AZIN1, ENSG00000253320, EIF3E, EBAG9, EBAG9UORF, AC016405.2, TBC1D31, AC068228.3, ZHX1, NTAQ1, FAM91A1, NDUFB9, TATDN1, ENSG00000253111, PHF20L1, AC083843.2, ENSG00000289405, AGO2, ENSG00000280303,
DENND3-AS1, PTP4A3, ENSG00000291308, TOP1MT, GSDMD, ENSG00000255050, PYCR3, ENSG00000181135, PARP10, EXOSC4, AC109322.1, ENSG00000290230, ADCK5, SLC33A2, C8orf82, ZNF16, ZNF252P-AS1, ZNF252P, C8orf33, DOCK8, KANK1, PLGRKT, CD274, ERMP1, KDM4C,
TTC39B, RPS6, MTAP, ENSG00000264545, TUBB8P1, C9orf72, APTX, CHMP5, BAG1, NFX1, UBE2R2, MYORG, DNAJB5, DNAJB5-DT, ATOSB, ARHGEF39, TLN1, TMEM8B, HINT2, GNE, SHB, FXN, ENSG00000285130, ABHD17B, C9orf85,
CARNMT1, NMRK1, OSTF1, GCNT1, UBQLN1, UBQLN1-AS1, QNG1, HNRNPK, RMI1, SPIN1, LOC124902204, CKS2, AUH, CARD19, LOC101927993, NINJ1, FAM120AOS, MIRLET7A1HG, AOPEP, AL157936.1, NANS, TRIM14, TBC1D2, SEC61B, ALG2,
AL359710.1, NR4A3, NIPSNAP3A, GNG10, SUSD1, ENSG00000225513, ZFP37, FKBP15, SLC31A1, TEX48, CDK5RAP2, PHF19, TRAF1, GSN, NEK6, RABEPK, HSPA5, HSPA5-DT, ENSG00000229582, ZBTB43, LRSAM1, RPL12, NIBAN2, STXBP1, TOR2A,
NAIF1, PTGES2, CIZ1, MIR199B, MIR3154, SWI5, GOLGA2, TRUB2, COQ4, SLC27A4, TMSB4XP4, SPTAN1, LOC101929270, DYNC2I2, SET, ENSG00000234705, ENDOG, PTPA, ENSG00000204055, LINC01503, LOC124900275, NTMT1, ASB6, TOR1A, C9orf78,
USP20, ABL1, LOC128092248, RALGDS, REXO4, SLC2A6, ENSG00000238058, TMEM250, NOTCH1, NALT1, MIR4674, FBXW5, C8G, SAPCD2, TPRN, EXD3, NOXA1, EHMT1, CD99P1, MIR6089, LINC03112, ARSD, TBL1X, AP1S2, PHKA2,
ENSG00000286724, BCLAF3, SMS, ACOT9, CXorf58, APOO, ZFX, ZFX-AS1, GK, AF241728.2, KDM6A, ENSG00000270069, UBA1, UXT, UXT-AS1, ZNF182, SPACA5, WDR13, WAS, OTUD5, ENSG00000288908, RNU6-722P, WDR45, ENSG00000288053, PHF8,
IGBP1, PIN4, JPX, ENSG00000274430, ENSG00000276784, UPRT, ABCB7, DIAPH2, SLC25A5, SLC25A5-AS1, SEPTIN6, ENSG00000279601, UPF3B, ZBTB33, CUL4B, THOC2, STAG2, OCRL, APLN, AIFM1, AL139234.1, ZNF280C, ENOX2, STK26, RAP2C,
RAP2C-AS1, ZNF449, ZNF75D, SLC9A6, EOLA1-DT, EOLA1, ENSG00000241489, ENSG00000260081, IRAK1, MIR718, DNASE1L1, TAFAZZIN, LAGE3, MPP1, FUNDC2, SPRY3, TMLHE, VAMP7, ENSG00000268903, MTND2P28, MTND1P23, FAM87B, ENSG00000290784, ENSG00000288531, ENSG00000272438,
PLEKHN1, PERM1, AGRN, RNF223, MIR200A, MIR200B, TTLL10, TTLL10-AS1, SDF4, B3GALT6, SCNN1D, ACAP3, INTS11, CPTP, TAS1R3, DVL1, AURKAIP1, CCNL2, ANKRD65, TMEM278, FNDC10, ENSG00000286989, MIB2, AL691432.2, ENSG00000290854,
GNB1, GNB1-DT, CALML6, TMEM52, GABRD, PRKCZ, PRKCZ-DT, FAAP20, LOC124903824, RER1, AL139246.4, ENSG00000228037, PRXL2B, MMEL1-AS1, AL589702.1, PRDM16, AL008733.1, ARHGEF16, WRAP73, TP73, GFOD3P, CEP104, DFFB, NPHP4, RNF207,
ENSG00000226944, ICMT, ICMT-DT, HES3, GPR153, AL031848.2, AL031848.1, ZBTB48, PHF13, KLHL21, DNAJC11, ENSG00000228750, CAMTA1, ENSG00000237436, VAMP3, PER3, ENSG00000270330, ENSG00000238290, EIF2S3P1, AL357552.2, MIR6728, ENO1, ENO1-AS1, ENSG00000232208, SLC2A5,
LOC124900441, ENSG00000289914, RNA5SP40, AL928921.1, PIK3CD-AS1, PIK3CD-AS2, PIK3CD, CLSTN1, CTNNBIP1, AL357140.4, CENPS, CENPS-CORT, AL139424.1, DFFA, PEX14, MASP2, UBIAD1, FBXO44, FBXO6, MTHFR, ENSG00000276470, NPPB, KIAA2013, TNFRSF8, TNFRSF1B,
MIR7846, RPL10P17, LOC124900427, LINC02766, DHRS3, AC254633.1, ENSG00000288927, PRDM2, AL031293.1, KAZN, TMEM51, TMEM51-AS1, TMEM51-AS2, FHAD1, FHAD1-AS1, EFHD2, LOC124903852, CASP9, DNAJC16, AGMAT, DDI2, SLC25A34, ENSG00000237938, TMEM82, FBLIM1,
ENSG00000224321, UQCRHL, ZBTB17, EPHA2, ENSG00000291077, CPLANE2, FBXO42, NBPF1, ENSG00000186301, AL137798.2, CROCCP4, LOC124903859, MST1L, ENSG00000290851, LINC03126, ENSG00000288636, SDHB, RCC2, ENSG00000290096, KLHDC7A, MIR1290, ALDH4A1, SLC66A1, AKR7A2, RNF186,
PLA2G2E, PLA2G2C, ENSG00000226664, LOC124903871, AL139254.3, CAMK2N1, ENSG00000289402, MUL1, FAM43B, PINK1, MIR6084, ECE1, ENSG00000228823, NBPF3, ALPL, LINC02596, RAP1GAP, ENSG00000231978, LDLRAD2, ENSG00000283234, ENSG00000285959, LINC00339, LINC01635, ENSG00000289694, ENSG00000285794,
ENSG00000285752, ZBTB40, ENSG00000229010, RNU6-514P, LUZP1, ENSG00000289014, HNRNPR, TCEA3, ID3, LOC107984928, RPL11, PITHD1, ELOA-AS1, GALE, HMGCL, FUCA1, H3P1, SRSF10, IL22RA1, IFNLR1, STPG1, NIPAL3, SRRM1, CLIC4, RUNX3,
ENSG00000284657, RSRP1, AL031432.3, ENSG00000259984, TMEM50A, MAN1C1, STMN1, MIR3917, EXTL1, PDIK1L, ZNF593, C1orf232, ZPLD2P, SH3BGRL3, UBXN11, CRYBG2, HMGN2, ENSG00000289452, AL512408.1, SFN, ENSG00000289554, GPN2, GPATCH3, NUDC, TRNP1,
TENT5B, TMEM222, SYTL1, MAP3K6, GPR3, ENSG00000233975, AL445490.1, PPP1R8, ENSG00000286433, RPA2, XKR8, AL512288.1, ENSG00000228589, PTAFR, SESN2, ENSG00000279443, SNORD99, SNORA61, SNHG12, EPB41, RPL27P4, TMEM200B, AL357500.1, AC092265.1, MATN1-AS1,
LAPTM5, LINC01778, PUM1, ENSG00000215900, SNRNP40, ZCCHC17, FABP3, TINAGL1, ENSG00000229167, PEF1, ENSG00000235790, AC114488.3, COL16A1, AL354919.2, AL136115.1, PTP4A2, LOC128031832, KHDRBS1, TMEM39B, AL445248.1, TXLNA, EIF3I, TMEM234, Metazoa_SRP, BSDC1,
RBBP4, TSLIG1, AC114489.1, ENSG00000278966, TRIM62, AL513327.1, PHC2, ENSG00000233246, AC099565.1, SMIM12, RPL12P45, SFPQ, ZMYM4, TFAP2E-AS1, C1orf216, CFAP97P1, COL8A2, TRAPPC3, MAP7D1, THRAP3, MNMIP1, AL591845.1, STK40, MRPS15, CSF3R,
MIR6732, SNIP1, CDCA8, MANEAL, INPP5B, RHBDL2, NDUFS5, PABPC4, SNORA55, HEYL, ENSG00000229213, LINC02811, TRIT1, MYCL, MFSD2A, CAP1, RLF, TMCO2, ZMPSTE24, ENSG00000259943, ZNF684, RIMS3, MIR30C1, CITED4, AC119677.1,
LOC100128362, AL391730.2, CTPS1, SCMH1, AC093151.8, ENSG00000204060, ENSG00000287587, RIMKLA, CCDC30, PPIH, CLDN19, ERMAP, SVBP, ENSG00000288955, RNU6-880P, EBNA1BP2, CFAP57, C1orf210, AL139289.3, CDC20, CDC20-DT, PTPRF, KDM4A, ENSG00000284989, LOC124904721,
ARTN, ATP6V0B, ENSG00000285649, B4GALT2, CCDC24, SLC6A9, LOC107984948, ERI3, RNU6-369P, RNF220, TMEM53, ARMH1, RNU5F-1, RPS8, AL592166.1, SNORD55, BEST4, PLK3, EIF2B3, TOE1, AKR1A1, NASP, ENSG00000289407, GPBP1L1, TMEM69,
POMGNT1, ENSG00000291138, MKNK1, ATPAF1, EFCAB14, CYP4A11, LINC00853, ENSG00000225506, ENSG00000290081, STIL, FOXD2, SLC5A9, SPATA6, ELAVL4, LINC02808, CDKN2C, FAF1, RNF11, LINC01562, TTC39A, EPS15-AS1, EPS15, TXNDC12, BTF3L4, ZFYVE9,
RPL9P12, TUT4, COA7, ZYG11B, ECHDC2, LOC100652967, ENSG00000264834, SLC1A7, CPT2, LRP8, ENSG00000225675, ENSG00000230138, NDC1, CDCP2, ACOT11, PARS2, ENSG00000233203, PCSK9, ENSG00000199831, LINC01767, RPL23AP85, FYB2, C8A, OMA1, AL035411.3,
MYSM1, AL136985.2, AL136985.1, AL592431.1, HSD52, AC093424.1, FGGY, HOOK1, CYP2J2, KANK4, ENSG00000270549, RPSAP65, ITGB3BP, EFCAB7, ENSG00000234784, JAK1, ENSG00000288804, AK4, DNAI4, ENSG00000289394, SLC35D1, SERBP1, ENSG00000235200, RNU6-1031P, ENSG00000238139,
GADD45A, GNG12-AS1, DEPDC1, DEPDC1-AS1, CTH, NEGR1, CRYZ, TYW3, ACADM, ENSG00000230863, SNORD45A, AC092813.2, ZZZ3, NEXN, DNAJB4, AC103591.3, ENSG00000213561, GIPC2, RPF1, GNG5, CTBS, ENSG00000284882, SSX2IP, C1orf52, DDAH1,
CCN1, SH3GLB1, CLCA4-AS1, HS2ST1, AL121989.1, LINC01140, LMO4, PKN2, PKN2-AS1, GTF2B, ENSG00000235308, GBP2, LRRC8C, LRRC8C-DT, ENSG00000271949, LRRC8D, ENSG00000272931, RN7SKP272, ENSG00000225446, LINC02609, CDC7, RN7SL653P, BTBD8, RPAP2, GLMN,
GFI1, RPL5, DIPK1A, RN7SL692P, TMED5, CCDC18, ENSG00000225297, ARHGAP29, ARHGAP29-AS1, ABCD3, AC118469.2, CNN3, ENSG00000235501, ALG14, RWDD3, RWDD3-DT, DPYD, SNX7, PALMD, FRRS1, AGL, SLC71A1, ENSG00000288826, RTCA, ENSG00000224616,
AL589990.1, NTNG1, MIR7852, VAV3, VAV3-AS1, ENSG00000226822, SLC25A24, ENSG00000280186, EEIG2, GPSM2, CLCC1, WDR47, TMEM167B, TMEM167B-DT, AL356488.2, SCARNA2, CFAP276, SARS1, PSMA5, ATXN7L2, AMIGO1, AL355310.3, GNAT2, GSTM2, EPS8L3,
STRIP1, LOC105378895, RBM15, RBM15-AS1, CD53, AL390195.1, WDR77, ATP5PB, RNU6-792P, MIR4256, CAPZA1, RNU7-70P, MOV10, RHOC, ENSG00000261595, SLC16A1, ENSG00000226419, LRIG2, LRIG2-DT, MAGI3, RSBN1, AL137856.1, PTPN22, ENSG00000225650, BCAS2,
DENND2C, NRAS, VANGL1, MAB21L3, ATP1A1, ATP1A1-AS1, AL390066.2, AL390066.1, CD58, PTGFRN, CD101, MAN1A2, WARS2-AS1, AL359915.1, LINC01780, HMGCS2, NBPF26, NOTCH2NLR, AL592494.1, RNVU1-23, NBPF15, RNVU1-26, RNVU1-2A, RNVU1-28, RNVU1-14,
AC245014.3, AC245014.1, NBPF20, RNVU1-31, GPHRA, NBPF25P, PDZK1, PIAS3, ENSG00000244619, LIX1L-AS1, RBM8A, ENSG00000280778, ENSG00000289565, LIX1L, AC243547.2, RNVU1-6, ENSG00000233396, AC239799.2, ENSG00000287978, LOC124904634, ENSG00000291242, RNVU1-8, CHD1L, GPHRB, NBPF11,
ENSG00000235988, RNVU1-2, MIR6077, RNVU1-3, NBPF9, RNVU1-24, H2BC18, BOLA1, H2AC20, H2AC21, H2BC21, SF3B4, MTMR11, RPL6P31, VPS45, ENSG00000285184, RNU2-17P, CA14, C1orf54, RPRD2, TARS2, ENSG00000203804, ENSG00000289457, RN7SL600P, MCL1,
ENSG00000253047, ENSA, LOC112268239, ARNT, ANXA9, PRUNE1, C1orf56, CDC42SE1, SEMA6C, ENSG00000289288, TIPE2, LYSMD1, ENSG00000163156, PIP5K1A, PSMD4, PI4KB, AL391069.3, RFX5, RFX5-AS1, SELENBP1, PSMB4, AL589765.1, MRPL9, OAZ3, TDRKH,
TDRKH-AS1, RORC, C2CD4D, ENSG00000234614, S100A10, AL450992.1, S100A11, LCE3A, S100A4, S100A16, S100A14, S100A1, S100A13, SNAPIN, SLC27A3, GATAD2B, LOC101928059, CRTC2, MIR6737, AL358472.3, ENSG00000285779, JTB, JTB-DT, RPL34P5, TPM3,
UBAP2L, LTAP1, IL6R, CHRNB2, LOC107985206, PMVK, AL451085.1, ZBTB7B, SLC50A1, DPM3, MUC1, THBS3, MTX1, HCN3, PKLR, RUSC1, RUSC1-AS1, ASH1L, MSTO1, RIT1, ARHGEF2, ARHGEF2-AS2, ARHGEF2-AS1, LAMTOR2, LOC124900449,
PMF1, PMF1-BGLAP, TMEM79, SMG5, GLMP, TSACC, CCT3, AL139130.1, ENSG00000289593, NAXE, AL365181.3, AL590666.4, AL590666.3, CRABP2, METTL25B, ISG20L2, MRPL24, PRCC, SH2D2A, ARHGEF11, CD1D, IFI16, AIM2, DUSP23, FCRL6,
SNHG28, LOC124904434, KCNJ9, IGSF8, SLAMF1, CD244, USF1, ENSG00000289121, ARHGAP30, ENSG00000228917, USP21, AL590714.1, PPOX, ENSG00000290115, ADAMTS4, FCER1G, APOA2, TOMM40L, MIR5187, NR1I3, SDHC, CFAP126, ENSG00000288670, ENSG00000273112, FCRLA,
DUSP12, NOS1AP, UHMK1, ENSG00000259788, HSD17B7, ENSG00000230739, PBX1-AS1, PRELID1P7, AL356441.1, ALDH9A1, ENSG00000215838, ENSG00000224358, ENSG00000234142, POGK, MAEL, ILDR2, STYXL2, POU2F1, ENSG00000272205, ADCY10, MPC2, DCAF6, RPL34P1, SFT2D2, ENSG00000227722,
LOC101928565, AL031726.2, LINC00970, BLZF1, NME7, CCDC181, KIFAP3, GORAB, GORAB-AS1, SRP14P4, MYOCOS, DNM3, MIR199A2, ENSG00000230630, SUCO, RNU6-693P, KLHL20, SERPINC1, RC3H1, RC3H1-DT, RABGAP1L-AS1, KIAA0040, ENSG00000120341, CRYZL2P-SEC16B, C1orf220,
AL137796.1, RALGPS2, SNORA63, ANGPTL1, ENSG00000289432, TOR1AIP2, ENSG00000230124, XPR1, KIAA1614, STX6, IER5, ENSG00000289589, ENSG00000228918, GLUL, LINC00272, RGS16, DHX9, ENSG00000287808, KRT18P28, SMG7-AS1, NCF2, ENSG00000289099, RGL1, ARPC5, C1orf21,
SWT1, TRMT1L, ENSG00000238061, ENSG00000273004, RNU7-183P, RGS2, CDC73, F13B, ASPM, ZBTB41, ENSG00000290127, DENND1B, LHX9, NEK7, ENSG00000233410, LINC00862, DDX59, DDX59-AS1, CAMSAP2, INAVA, ASCL5, TMEM9, AC103925.1, ENSG00000286600, LAD1,
AC119427.1, AC096677.2, PHLDA3, CSRP1-AS1, NAV1, RNPEP, ELF3, ENSG00000234678, AL691482.3, GPR37L1, LGR6, KDM5B, ENSG00000228288, AC098934.4, ACTG1P25, ENSG00000291234, RABIF, KLHL12, ADIPOR1, CYB5R1, PPFIA4, MYBPH, LINC01353, BTG2, BTG2-DT,
ATP2B4, ENSG00000236035, LAX1, LOC105371689, SOX13, AL592146.2, ERLNC1, ETNK2, GOLT1A, ENSG00000226330, PIK3C2B, RBBP5, DSTYK, ENSG00000225063, TMCC2, NUAK2, MIR135B, CDK18, RAB29, AL713965.1, RHEX, ENSG00000285417, IKBKE, AC244034.2, DYRK3,
DYRK3-AS1, FCMR, YOD1, C4BPB, CD55, ENSG00000203709, CD34, LAMB3, G0S2, TRAF3IP3, C1orf74, UTP25, RNU5A-8P, AL034351.3, LINC00467, ENSG00000287033, SLC30A1, AC105275.2, ENSG00000288738, AL356310.1, AC096637.1, DTL, INTS7, AL606468.1, RPL23AP18,
AC092803.4, ATF3, ENSG00000237980, ENSG00000282718, ANGEL2, AL592402.1, PROX1-AS1, SMYD2, PTPN14, KCTD3, GPATCH2, SPATA17, RRP15, C1orf115, MTARC1, ENSG00000286231, DUSP10, TAF1A, TAF1A-AS1, MIA3, BROX, AIDA, LOC105372984, DISP1, TP53BP2,
ENSG00000288999, WDR26, DNAH14, LBR, ENSG00000289962, ENAH, ENSG00000289602, LOC102723834, SRP9, EPHX1, TMEM63A, PYCR2, ENSG00000255835, AL117348.1, ENSG00000272562, LINC01703, ENSG00000270598, ACBD3, MIXL1, ENSG00000287627, STUM, ITPKB-IT1, ITPKB, LOC124904530, ENSG00000288674,
COQ8A, CTSBP1, CDC42BPA, ZNF678, SNAP47, ENSG00000224566, GJC2, IBA57, OBSCN-AS1, LOC101927401, TRIM11-AS1, TRIM11, AL139288.1, RNF187, ENSG00000279306, RNA5S17, RNA5SP18, ENSG00000271399, ENSG00000288862, ENSG00000290037, NUP133, ENSG00000223635, ABCB10, TAF5L, PGBD5,
LOC124904544, COG2, AGT, CAPN9, CAPN9-AS1, C1orf198, ENSG00000223393, TTC13, ARV1, TRIM67, ENSG00000287450, EGLN1, SIPA1L2, MAP10, NTPCR, RPS15P2, AL355472.2, AL161640.2, AL161640.1, ENSG00000282097, LINC01132, LINC02961, ENSG00000289377, ENSG00000286263, LNCATV,
LINC01348, AL732292.2, TOMM20, SNORA14B, RBM34, ENSG00000289114, RPL23AP23, ENSG00000227236, GNG4, LYST, AL139161.1, ENSG00000229291, NID1, ENSG00000235371, GPR137B, LGALS8-AS1, HEATR1, MTR, AL359259.1, MIR4428, FMN2, ENSG00000238085, FH, KMO, OPN3,
CHML, AL133390.1, LOC100420879, CEP170, ZBTB18, ENSG00000289055, RN7SL148P, DESI2, BX323046.1, DRC8, ENSG00000272195, CHCHD4P5, RNU6-1283P, SMYD3, ENSG00000230813, ENSG00000229112, TFB2M, CNST, ENSG00000227953, ENSG00000252011, AHCTF1, ZNF695, ZNF670-ZNF695, ZNF670, ENSG00000228982,
FGFR3P6, ZNF124, ENSG00000290683, NLRP3, SH3BP5L, MIR3124, ZNF672, ZNF692, ZNF692-DT, PGBD2, TUBB8, DIP2C-AS1, DIP2C, LARP4B-DT, GTPBP4, AL359878.1, WDR37, IDI1, ENSG00000289994, ENSG00000229672, AL513303.1, MANCR, AKR1C3, AKR1C4, AL355303.2,
ENSG00000291045, NET1, ENSG00000288922, LOC105376380, ENSG00000242147, ASB13, AL596094.1, ENSG00000232807, RBM17, PFKFB3, MIR3155A, MIR3155B, ENSG00000289934, LOC105376387, ENSG00000230121, ITIH2, KIN, ATP5F1C, AL390294.1, ENSG00000289897, USP6NL, USP6NL-AS1, ENSG00000289920, UPF2, CAMK1D,
RNU6ATAC39P, ENSG00000235763, MCM10, PHYH, SEPHS1, ENSG00000289585, AL355870.1, PRPF18, FAM107B, CDNF, HSPA14, MSANTD7, ENSG00000237470, NMT2, RSU1, LOC105376435, VIM, HACD1, STAM, STAM-DT, ENSG00000235020, ARL5B, LINC02643, SKIDA1, AL358780.1,
MLLT10, DNAJC1, BMI1, AL158211.3, KIAA1217, ENKUR, THNSL1, RNA5SP307, PDSS1, SELENOOLP, ENSG00000279212, RNU6-490P, ANKRD26, MASTL, YME1L1, ACBD5, ENSG00000215409, RAB18, AL355501.1, ENSG00000237746, RNA5SP308, ENSG00000232624, ENSG00000290014, SVIL, ENSG00000288874,
ENSG00000289874, LOC105376478, ENSG00000289898, AL590068.1, ZNF438, AL359546.1, ENSG00000237797, ENSG00000289412, HMGB1P7, CCDC7, ENSG00000286409, ENSG00000228816, NRP1, LINC00838, PARD3, ENSG00000226386, ENSG00000213724, CUL2, AL117336.1, ZNF33A, ENSG00000235964, HSD17B7P2, ENSG00000290535, SEPTIN7P9, ENSG00000270762,
ZNF33B, LOC105378268, BMS1, CSGALNACT2, CSGALNACT2-DT, ZNF487, AL137026.1, TMEM72, DEPP1, ZNF22-AS1, ZNF22, MARCHF8, ZFAND4, WASHC2C, ENSG00000290460, PARGP1, TIMM23, NCOA4, MSMB, ENSG00000289636, LOC105378289, ENSG00000231187, GLUD1P2, ZNF488, ENSG00000264404,
WDFY4, TMEM273, ERCC6, OGDHL, WASHC2A, WASHC2EP, ASAH2, SGMS1, ENSG00000226200, ASAH2B, AL589794.2, A1CF, DKK1, PRKG1-AS1, MBL2, ENSG00000227121, TFAM, PHYHIPL, FAM13C, CCDC6, CDK1, LINC00845, ARID5B, ADO, AC067751.1,
EGR2, JMJD1C-AS1, REEP3, AC022387.2, CTNNA3, DNAJC12, AL133551.1, ATOH7, ENSG00000234102, RUFY2, DNA2, TET1, ENSG00000221184, STOX1, KIFBP, HKDC1, AL596223.2, FAM241B, ENSG00000235645, AIFM2, PPA1, NODAL, ADAMTS14, TBATA, SLC29A3,
PSAP, ENSG00000230526, ENSG00000289592, MICU1, ENSG00000231471, PLA2G12B, P4HA1, CFAP70, ANXA7, PPP3CB, PPP3CB-AS1, RNU6-883P, USP54, AC022400.4, BMS1P4-AGAP5, GLUD1P3, BMS1P4, ENSG00000290737, CHCHD1, ENSG00000288823, ENSG00000272916, CAMK2G, ADK, AP3M1, AC063962.1,
DUSP13B, VDAC2, COMTD1, ZNF503-AS1, AL731568.1, AC024603.1, DLG5, RPS24, AL583852.1, AL356753.1, NUTM2B-AS1, NUTM2E, LOC642361, AL512662.2, TMEM254, ENSG00000230091, ANXA11, LINC00857, DYDC2, AL844892.2, BMPR1A, AC067750.1, SNCG, AGAP11, SHLD2,
GLUD1, AL157893.2, MINPP1, ENSG00000286445, AL138767.1, PAPSS2, ATAD1, CFL1P1, LIPA, IFIT3, IFIT5, PANK1, PANK1-AS1, KIF20B, AL157400.3, ENSG00000280560, RPP30, ANKRD1, ENSG00000234043, AL731553.1, ENSG00000214549, IDE, RN7SL644P, EXOC6, AL358613.2,
CYP26A1, ENSG00000232805, RBP4, AL139124.1, NOC3L, TBC1D12, HELLS, ENSG00000276490, PDLIM1, ALDH18A1, TCTN3, ZNF518A, AC021037.1, AL136181.1, RNA5SP324, LOC112268065, ARHGAP19, ARHGAP19-SLIT1, FRAT1, RRP12, AL355490.2, MMS19, HOGA1, ENSG00000249967, MORN4,
PI4K2A, AVPI1, GOLGA7B, GOLGA7B-DT, R3HCC1L, PYROXD2, HPS1, HPS1-AS1, ENSG00000289758, GOT1, GOT1-DT, ENTPD7, AL133353.1, COX15, CUTC, ENSG00000285932, ABCC2, NANOGP6, DNMBP-AS1, DNMBP, CPN1, CWF19L1, SEC31B, NDUFB8, ENSG00000255339,
HIF1AN, SLF2, AL138762.1, LZTS2, PDZD7, AL133387.1, RNU2-59P, FBXW4, AC010789.2, KCNIP2, ARMH3, HPS6, PPRC1, NOLC1, ELOVL3, NFKB2, CUEDC2, SLC68A1, SUFU, ARL3, SFXN2, CYP17A1, ENSG00000213061, PTGES3P4, AS3MT,
PCGF6, PDCD11, ATP5MK, AL121929.3, ENSG00000289972, SH3PXD2A-AS1, STN1, SFR1, MIR609, CFAP43, ADD3, ADD3-AS1, MXI1, AL360182.2, DUSP5, SHOC2, BBIP1, ENSG00000288938, ZDHHC6, VTI1A, AL139120.1, AL158212.5, ENSG00000225292, TCF7L2, CASP7,
ADRB1, CCDC186, MIR2110, LOC101927692, HSPA12A, ENSG00000258114, RAB11FIP2, CASC2, FAM204A, LINC00867, ENSG00000271343, PRDX3, RGS10, TIAL1, RPS8P4, INPP5F, SEC23IP, AL391425.1, WDR11, WDR11-DT, FGFR2, NSMCE4A, TACC2, RNU6-728P, C10orf88,
PSTK, IKZF5, ACADSB, CPXM2, ENSG00000288757, ENSG00000232334, CHST15, OAT, LHPP, FAM53B, EDRF1-DT, EDRF1, AL158835.2, MMP21, FANK1, PTPRE, MGMT, FP565171.1, PPP2R2D, AL162274.1, JAKMIP3, STK32C, PWWP2B, LINC02870, INPP5A,
ADGRA1, TUBGCP2, ZNF511, PRAP1, ECHS1, PAOX, BET1L, RIC8A, ENSG00000251661, PKP3, ANO9, PTDSS2, LOC124906938, AC137894.1, LRRC56, HRAS, LMNTD2-AS1, PHRF1, CDHR5, EPS8L2, GATD1, GATD1-DT, ENSG00000279672, CEND1, SLC25A22,
PIDD1, SNORA52, PNPLA2, AP006621.1, CHID1, AP2A2, RNU6-1025P, TOLLIP, DUSP8, KRTAP5-AS1, CTSD, AC068580.5, ENSG00000230834, ENSG00000230980, SYT8, TNNI2, IGF2-AS, IGF2, TSPAN32, C11orf21, KCNQ1OT1, KCNQ1-AS1, SLC67A1-AS, CARS1, AC108448.3,
TRPC2, ART5, STIM1, STIM1-AS1, AC090587.2, OR51V1, OR51K1P, TRIM34, TRIM5, OR52N2, FHIP1B, CNGA4, SMPD1, HPX, RRP8, ILK, AC091564.2, TAF10, AC091564.6, ENSG00000254712, ZNF214, NLRP14, AC107884.2, CYB5R2, STK33,
RPL27A, SNORA3A, DENND2B, AKIP1, TMEM9B, ENSG00000254860, NRIP3, NRIP3-DT, DENND5A, TMEM41B, ZNF143, ZNF143-AS1, WEE1, SBF2-AS1, ADM, ENSG00000254554, RNU6ATAC33P, LYVE1, CTR9, ZBED5, ZBED5-AS1, LOC124902629, ENSG00000289919, USP47, MICAL2,
PARVA, AC013549.3, ENSG00000255018, BMAL1, ENSG00000290083, BTBD10, AC021269.3, COPB1, PDE3B, CALCP, MIR6073, SOX6, C11orf58, SAAL1, ENSG00000255254, MRGPRX3, MRGPRX4, SAA4, HPS5, GTF2H1, AC084117.1, TSG101, ENSG00000289499, TMEM86A, PRMT3

Transcription factor: RARA (retinoic acid receptor alpha)
